Organism: Homo sapiens
Source: Human Phenotype Ontology gene annotations

Genes with this phenotype in their diseases (1):
- RBP4 (retinol binding protein 4): microphthalmia, isolated, with coloboma 10 (OMIM:616428, 1/15)

Phenotype: Optic pit
A developmental anomaly characterized by congenital excavation of the optic nerve head.
Identifier: HP:0034567
Synonyms: Optic disc pit; Optic nerve pit
Parent terms: is a Abnormal optic nerve morphology
